Organism: Homo sapiens
Source: ChEA3 tissue library, circulatory
Content: genes co-expressed with the factor in samples of this tissue

Co-expressed genes (300):
ZNF66, AC073065.3, CTB-60E11.11, IGLVI-70, KIR2DS3, MOB1AP1, OR10R3P, OR1P1, OR2T4, OR4A44P, OR8H3, OR8Q1P, RP11-1058G23.1, RP11-269M20.2, RP11-313I2.7, RP11-313I2.8, RP11-432M8.7, RP11-467N20.11, RP11-76E17.1, RP11-812E19.14, RP3-416J7.1, RP6-166C19.14, RP6-166C19.16, RPL30P6, SSU72L4,
RP11-379J13.1, RP4-552O12.1, KRTAP8-1, SCLY, MGAT2P1, AL050303.12, FAM166AP1, OR5H5P, RP1-90J20.14, ABC7-481722F1.1, AC003958.1, AC005034.2, AC009892.5, AC026185.1, AC134915.1, AZGP1P2, CTD-2206N4.1, DEFB117, GUSBP10, IGHV3OR16-6, IGHV7-40, IGLV1-41, KRT41P, KRTAP1-4, NMS,
OR2H4P, OR4A48P, OR4R2P, OR51A2, OR51N1P, OR5J7P, OR6C69P, PRAMEF25, RP1-209B9.2, RP1-249C1.1, RP1-91N13.1, RP11-1137G4.5, RP11-21I4.4, RP11-248B24.5, RP11-265D19.7, RP11-289I10.3, RP11-393I23.3, RP11-432M8.14, RP11-498E11.2, RP11-536P16.4, RP11-550A9.1, RP11-554L12.3, RP11-666A1.7, RP11-740N7.3, RP11-745K9.2,
RP11-97F8.1, RP4-551E13.2, RPS28P8, RPS29P24, SLC2A13P1, VPREB1, OR4P1P, CELF4, ACKR2, GARIN3P1, OR5AL2P, RP11-68L18.2, IGHV1OR15-2, AC016908.1, SLC22A9, RNFT2, ONECUT3, OR4R1P, AC013268.4, ARL2BPP5, FAM166AP3, SKIDA1, RP11-275O18.1, SNX27, IGHV1OR15-4,
RP11-361C13.1, RP11-323A7.1, OR9K2, RP11-162O12.1, FCRL2, VN1R76P, SCN2B, RP11-496I2.7, UBQLN4P2, PLEKHS1, MTCO3P10, RP4-799G3.1, AC073143.1, ACNATP, CTC-457E21.5, ELL2P4, GAGE12H, IGLV3-30, LLNLF-191E4.2, MTCO2P7, OR11Q1P, OR2AS2P, OR5T2, OR6D1P, OR7E160P,
RP1-253B10.2, RP11-104D21.2, RP11-291C6.1, RP11-419C19.3, RP11-432M8.16, RP11-715G15.2, RP13-34L8.8, RPL23AP54, SAA3P, SPRR1A, TRGV11, TTYH1, OR51A6P, CDRT15P2, QTRT1P1, RP11-815I9.3, BNIP3P2, ZNF114, IGHV3-32, MAS1, KLLN, RP11-1003J3.1, CCT6B, RP11-10O17.1, PRSS58,
RP11-362I1.2, RP11-476J6.1, RP11-32B5.5, RPL19P1, RP11-163O19.1, ZNF121, CHDH, RP11-554D14.1, AC137527.2, CFAP251, CEP43, BHLHE23, RP11-345K9.3, TLR10, RAB12, NABP1, LYZL6, TRBV7-7, NOS2P3, DEFB121, IGLJ2, AC003045.1, AC006133.3, AC012497.2, AC073987.2,
BPY2, BPY2B, BPY2C, CA5AP1, CTB-14A14.1, CTD-2526A2.6, DEFB128, DUSP21, GPM6BP3, GSTA6P, IGLVV-66, LRRC34P1, MARK2P12, MED15P4, MTCO2P25, MTND4LP10, MTND4P18, OR2AH1P, OR2T27, OR4A2P, OR4G4P, PIGPP4, RP1-32I10.11, RP1-37N7.6, RP11-113D6.9,
RP11-159K7.1, RP11-169E6.3, RP11-268P4.2, RP11-419C19.1, RP11-432M8.17, RP11-536P16.8, RP11-655G22.2, RP11-775E10.1, RP11-983G14.2, RP13-34L8.7, RPSAP34, TBC1D3P4, TP53TG3GP, TRIM60P15, TUBB4BP4, VN1R34P, WI2-88277B6.1, AC110754.3, RBP7, EML6, IGHV3OR16-16, OR6C71P, KRT128P, PAX5, CST9LP1,
LCE6A, RP11-554D14.5, RP11-69A21.2, RP11-484L7.1, UQCRHL, SCRG1, ZNF385C, PTCHD1, PIGM, RP11-10F11.3, ST8SIA1, TTPA, BACH2, RASSF6, SLC4A1, CBX1P5, CALCP, BCORP1, CYP4A43P, FFAR2, CCDC170, MARCKSL1P2, ROCK1P1, RNF157, CHST12,
PRSS59P, RP11-38O23.4, ZNG1C, TRIM72, MACC1, KRT17P6, PLA2G12AP2, SLC25A45, SOX11, RP11-639F1.2, SLITRK1, RP11-575N15.1, SHISAL2A, AICDA, SSR1P1, LYPD5, RP11-534P19.1, RP11-642E20.5, TBC1D3P6, CDKL1, LGI1, AC008686.1, ANKRD22, RP11-167P23.4, VDAC1P8,
GPR35, AC073135.4, CA5A, EFNA5, CYP3A5, ALG14, AB019438.66, ARK2C, IBA57, S1PR2, RP11-776K3.1, MTHFD2P1, LMO3, FKBP9P1, CHST5, DNMT3A, CNR2, CTD-2521M24.4, FTH1P6, TTC22, TLK1, SALL4, ZBTB8B, FUT9, GPM6A

Transcription factor: EMX2 (empty spiracles homeobox 2)
